Organism: Homo sapiens
Source: Enrichr library Azimuth 2023
Set type: marker genes of a cell type
Resource: https://azimuth.hubmapconsortium.org/

Genes (9):
KCNMB2, ARSJ, MARCHF1, CCN2, MDFIC, MCTP2, LRMDA, SEMA3D, GRIA4

Gene list: Motor Cortex-cross-species cluster-Layer 6B Glutamatergic Neuron
